# Stat6

Organism: Mus musculus
Source: miEAA, TransmiR Transcription factors precursor

microRNAs (122):
- mmu-mir-1942
- mmu-mir-7a-1
- mmu-mir-20b
- mmu-mir-6541
- mmu-mir-6922
- mmu-mir-7655
- mmu-mir-664
- mmu-mir-1930
- mmu-mir-3473e
- mmu-mir-449a
- mmu-mir-7661
- mmu-mir-5123
- mmu-mir-7092
- mmu-mir-3064
- mmu-mir-6905
- mmu-mir-6951
- mmu-mir-3084-2
- mmu-mir-1956
- mmu-mir-5128
- mmu-mir-3083b
- mmu-mir-1929
- mmu-mir-320
- mmu-mir-1970c
- mmu-mir-146b
- mmu-mir-6921
- mmu-mir-7059
- mmu-mir-6979
- mmu-mir-155
- mmu-mir-7223
- mmu-mir-6910
- mmu-mir-106a
- mmu-mir-6908
- mmu-mir-5113
- mmu-mir-6236
- mmu-mir-5100
- mmu-mir-12205
- mmu-mir-5617
- mmu-mir-5121
- mmu-mir-6974
- mmu-mir-6978
- mmu-mir-877
- mmu-mir-7212
- mmu-mir-1958
- mmu-mir-1938
- mmu-mir-6928
- mmu-mir-12180
- mmu-mir-101c
- mmu-mir-3535
- mmu-mir-1945
- mmu-mir-342
- mmu-mir-363
- mmu-mir-6966
- mmu-mir-93
- mmu-mir-8115
- mmu-mir-6994
- mmu-mir-106b
- mmu-mir-704
- mmu-mir-7001
- mmu-mir-3094
- mmu-mir-7676-2
- mmu-mir-7093
- mmu-mir-21a
- mmu-mir-491
- mmu-mir-7671
- mmu-mir-511
- mmu-mir-5627
- mmu-mir-148b
- mmu-mir-12193
- mmu-mir-92a-2
- mmu-mir-28a
- mmu-mir-101a
- mmu-mir-7039
- mmu-mir-1963
- mmu-mir-12201
- mmu-mir-7085
- mmu-mir-698
- mmu-mir-8095
- mmu-mir-1943
- mmu-mir-5619
- mmu-mir-3082
- mmu-mir-5107
- mmu-mir-7023
- mmu-mir-6977
- mmu-mir-7030
- mmu-mir-7054
- mmu-mir-707
- mmu-mir-140
- mmu-mir-3473d
- mmu-mir-449b
- mmu-mir-125b-2
- mmu-mir-8101
- mmu-mir-6913
- mmu-mir-22
- mmu-mir-12196
- mmu-mir-6955
- mmu-mir-6934
- mmu-mir-5103
- mmu-mir-19b-2
- mmu-mir-6938
- mmu-mir-142a
- mmu-mir-18b
- mmu-mir-324
- mmu-mir-6931
- mmu-mir-761
- mmu-mir-6371
- mmu-mir-709
- mmu-mir-7014
- mmu-mir-12188
- mmu-mir-103-1
- mmu-mir-1953
- mmu-mir-339
- mmu-mir-7669
- mmu-mir-7653
- mmu-mir-6983
- mmu-mir-6361
- mmu-mir-6976
- mmu-mir-25
- mmu-mir-12182
- mmu-mir-6920
- mmu-mir-7237
- mmu-mir-5623
- mmu-mir-7656
